# Lobules IV-V, molecular layer

Organism: Mus musculus
Source: Enrichr library Allen Brain Atlas
Set type: genes expressed above or below the brain average in a brain structure
Resource: http://www.brain-map.org/

Up-regulated or higher (301):
Krt27, Foxk2, ZNF799, CCL3L3, Fam107a, Myorg, Nek8, Max, Tcp11x2, Them4, Rab34, B3gnt5, Snrnp200, Cdh15, Calhm2, Lfng, Slc35c1, Tmem47, Slc1a6, Selenom, Nat8b-ps, Paqr6, Hopx, Crtam, Psd2,
Tmem89, Appl2, Dkk4, Chn2, Prss57, Shisa6, Ttll5, Prdm16, Pcbp4, Creg1, Mmp25, Cdc42ep4, Tomm40l, Card6, Asph, Casq1, Fam78b, Kcnc1, Dock11, Aph1b, Catsper1, Aff1, Fem1c, Homer3, Efhb,
Sned1, Ppp6r2, Cntln, Impdh1, Slc4a4, Pde5a, Itgb1bp1, Casq2, Phactr4, Kitl, MRGPRX4, Tfap2e, Erc1, Gpr180, Ebf1, Pogk, Chml, Hdac8, Pkp3, Rnf111, Slc20a2, Ablim1, Cep72, Cnr1, Mybpc1,
Tacr2, Gprc5c, Stk17b, A2m, Gria4, St3gal2, Pappa2, Pcdhgc3, Opn3, Icmt, Rdm1, Arhgap31, Tril, Hipk2, Wiz, Chst8, Zic1, Pex13, Tjp2, Mpzl1, Ptprm, Specc1, Hydin, Mybpc3, KIAA1377,
Lrch1, Gpc6, Ptpn13, Cbln1, Pcp2, Fgf7, Zkscan14, Cep295nl, G6pdx, Tnc, Tmem109, C3ORF58, Wfdc5, Metrn, Svil, Tex261, Hif3a, Smad5, Lrp8, Timp4, Lgr4, Slc66a2, Pitpnm1, Tmem204, Kcnip1,
Slc9a5, Ly75, Nexn, Lgi4, Pals2, Lhpp, Gab2, Kcna6, Ptpn22, Fam107b, Rdh11, LOC100507656, Pkd2l2, ZNF175, Commd2, Ptch1, Kcnn3, Strn3, Syne1, Vim, Gpr37l1, Reln, Chd7, Slc26a1, Lrig1,
Zic2, Itga3, Foxp4, C1ORF21, Htr1b, Atp2a3, Mex3c, Acot2, Arap1, Tspan11, Zic4, Pcdhga2, Rgl3, Dusp5, Polr3k, Trpc3, Adgrg6, Dao, Coro2b, Pdp2, Dgkd, Rora, Cbln3, Git2, Zfpm2,
Zfp219, Dnajc3, Dck, Prex2, Ints11, Zbtb46, CYP4F12, Ntn1, Mtus1, Tmem41a, Tfcp2l1, Acsbg1, Alpk2, Gdf10, Nkain4, Odf2, Mpeg1, Ildr1, Gjd4, Prag1, B3galnt2, Hes3, Cdkn1b, Mcc, Kcnk1,
Slc41a3, Exph5, Cherp, Bcar1, Col18a1, Rps6ka1, Zbtb44, Hbegf, Gipc2, Ptprz1, Nek2, Dpf3, Kcnk10, Gtpbp10, Fam117a, Dipk1c, Akt2, Slc35d1, Slc35e4, Galnt13, Pdcl, Rnh1, Prkg1, Grid2, Lrrk1,
Cadm3, Nhlrc3, Pcsk6, Plekho2, Lingo3, Cnksr3, Foxd4, Hk2, Neurod1, Sytl3, Cyth3, Cep120, Hepacam, Btg1, Heatr5a, Plxdc1, Rfx4, Stap2, Ro60, Il16, Far2, Spry3, Rab43, Mrpl9, Elovl2,
Gli1, Grm1, Kit, Slc9a3, Arhgef37, Arhgap5, Pepd, Kcnt1, Rcor2, Wnt3, Slc22a4, Gpr63, Phc2, Gng13, Itpripl2, Hsd11b1, Rnf19b, Lhx1, Lcat, Tbx3, Cep76, Grin2c, Uap1l1, Snrk, Ptprr,
Dusp10, Grm4, Ltbp2, Hunk, Nwd1, Als2, Slc25a18, Npas3, Astn2, Map3k14, Abcd3, Dap, Smarcd2, Pax3, Tst, Arhgef26, Inpp5e, Ptprc, Fgd3, Tmem64, Dnm3, En2, Sult6b1, Mmp24, Rag2,
Pax6

Down-regulated or lower (300):
Thap4, Gga2, Hdac3, Abhd14b, Uchl1, Ndufb9, Cd200, Dnajc21, Myh11, Pllp, Erh, Megf8, Rexo2, Snapc1, C21ORF59, Fam98c, Rpl23, Lrp3, Dnajc8, Hirip3, Slc22a17, Amfr, Rab27b, Tbc1d14, Uckl1,
Rbm6, Btrc, Tsc22d1, Pcyox1, S100pbp, Ache, Evl, Slc25a10, Tdrd7, Rps25, Txndc5, KIAA0895, Slc1a1, Tmem179, Ddhd1, Vgf, Adck1, Crtac1, Coro2a, Sod1, Bag2, Csnk1g2, Dscam, Asphd2, Kif1a,
Fto, Slc6a7, Pcdh11x, Myl6, Dkk3, Evi2b, Avpi1, Zfp366, Mycbp2, Agpat4, Gabra3, Syngr3, Terf1, Angel2, Scarb2, Rps15, Snca, Exosc2, Drc3, Cyp51, Iscu, Cbr1, Cox7a2l, Mfsd6, Hprt1,
Hectd2, Dynll1, Hsd17b13, Rab9, FAM127C, Kars1, Olfm2, Lancl2, Eipr1, Fabp5, Prmt1, Vps37c, Atg16l2, Tfcp2, Prickle2, Heatr1, Mybbp1a, Ptprn, Nol12, Enah, Cspg5, Arl6ip1, Slc25a11, Cd1d1, KIAA1024L,
Syn1, Ppcdc, Herc2, Far1, Tceal6, Ralyl, Ankrd46, N4bp2l2, Dnajc13, Kdm4b, Rpl5, Dap3, N4bp2l1, Gnb2, Tubg2, Dusp26, Trappc6b, Thoc3, Arpc1a, Gng11, Galns, Mest, Ap2m1, Fscn1, Cmas,
Sec61a2, Gng2, Tceal9, Caskin2, Tubb2a, Kash5, Sf3a1, Lta4h, Nudc, Arhgdia, Nfx1, Ywhab, Bcl2l2, Apc, Mapk9, Pafah1b2, Capn7, Naca, Eif3i, HMP19, Bscl2, Mmachc, Cog2, Ftsj3, Hk1,
Zdbf2, Resp18, Oscp1, Shoc2, Rpl6, Eeig1, Gng3, Necab2, Gabrb1, Scn3b, Ankrd10, Pfn2, Cntn1, Cab39l, Ddx39a, Cstf2, Nsun2, Hook2, Ncs1, Ctnnbip1, Dbnl, Wdr1, Rufy2, Bmpr2, Stmn1,
Wsb1, Mrps5, Rhob, Rtn3, Zdhhc20, Nxf1, Nol3, Mcrip2, Arf5, Rps21, Rpl35a, Homer2, Begain, Cacna1b, Ylpm1, Rpl7a, Tuba1b, Sgsm1, Urgcp, Ccdc81, Rps28, Csnk1e, Phka2, Entpd1, Usp11,
Cox4i1, Ttc3, Rps19, Vcp, Fbxl2, Rabepk, Tor1aip1, Rcan2, Gmfb, Rps16, Tor1aip2, Wdr47, Aspdh, Cdo1, Get3, Lime1, Eid3, Bbox1, Itga10, Carmil3, Gpc1, Rps7, Arhgdig, Nrp2, Smurf1,
Erbb4, Atl1, Chga, Tsen34, Pde4a, Coro1c, Pak3, Fads3, Nipal3, Mtmr6, Psma7, Stard3nl, Ssbp4, Pip4k2a, Tcea2, Vill, Nrsn1, Marcksl1, Erlin1, Rfk, Pam, Tro, Pdlim7, Clta, Vsnl1,
Fbxw2, Ppfia3, Trex1, Rpl27a, Chrm3, Cdh8, Zfp410, Robo1, Mtif2, Ntpcr, Pgrmc1, Flot2, Vps11, Rps6ka4, Pld3, Gabrg3, Aplp1, Klhl21, Swi5, Rbck1, Add1, Memo1, Rps23, Rps24, Htr2a,
Entpd6, Actl6b, Rgs4, Eml2, Rpl8, Bend5, Mns1, Slc25a12, Cox7a2, Hsp90ab1, Sema5a, Reep5, Nsfl1c, Atp8b2, Trpc4ap, Ssh3, Klhdc8a, Ids, Pcsk1n, Fdft1, Cdkn2c, Fabp3, Fdps, Dhx30, Prkar1b
